Gene list: TLK1
Species: Homo sapiens
Database: Harmonizome dataset KEA Substrates of Kinases
Description: tousled-like kinase 1. The protein encoded by this gene is a serine/threonine kinase that may be involved in the regulation of chromatin assembly. The encoded protein is only active when it is phosphorylated, and this phosphorylation is cell cycle-dependent, with the maximal activity of this protein coming during S phase. The catalytic activity of this protein is diminished by DNA damage and by blockage of DNA replication. Three transcript variants encoding different isoforms have been found for this gene. [provided by RefSeq, Nov 2011] (NCBI Entrez Gene Database, 9874)
Link: http://www.ncbi.nlm.nih.gov/gene/9874
Set type: kinase
Association: substrate-kinase associations from low-throughput or high-throughput phosphoproteomics data
Measurement: association by data aggregation

Genes (2):
H3C1 RAD9A
